linear element
Homo sapiens, Harmonizome dataset COMPARTMENTS Text-mining Protein Localization Evidence Scores

A proteinaceous scaffold associated with S. pombe chromosomes during meiotic prophase. Linear elements have a structure related to but not equivalent to the synaptonemal complex. (Gene Ontology, GO_0030998)

Set type: cellular component
Association: protein-cellular component associations from automated text-mining of biomedical literature
Measurement: association by text-mining

Genes (15):
- CPNE1 (copine 1)
- REC8 (REC8 meiotic cohesin complex component)
- MEI1 (meiotic double-stranded break formation protein 1)
- SLC50A1 (solute carrier family 50 member 1)
- FUT3 (fucosyltransferase 3 (Lewis blood group))
- CHD7 (chromodomain helicase DNA binding protein 7)
- PTGS1 (prostaglandin-endoperoxide synthase 1)
- MTR (5-methyltetrahydrofolate-homocysteine methyltransferase)
- RAD52 (RAD52 DNA repair protein)
- ANXA1 (annexin A1)
- FMN1 (formin 1)
- RAD51 (RAD51 recombinase)
- ACE (angiotensin I converting enzyme)
- F3 (coagulation factor III, tissue factor)
- NOTCH1 (notch receptor 1)
